H3K79me2_osteoblast_hg19_1 (part 2 of 2)
Homo sapiens, Harmonizome dataset ENCODE Histone Modification Site Profiles

Set type: histone modification site profile
Association: gene-histone modification site profile associations by modification of histone near gene in cell line
Measurement: histone DNA-binding by ChIP-seq

Genes, continued:
MIR4315-2, PCSK7, PMS2P1, SNORD34, PCGF2, RTL8A, MARCKSL1, NFKBIA, PRDX6, ZNF670-ZNF695, XAB2, FAM229B, DPH2, MTMR14, TMEM140, LIPA, PDCD5, DNAJC6, GLIPR1L2, SNORD35A, NFKBIZ, IGFBP6, RFXANK, GDPGP1, TRO,
RRN3P3, CAD, BTF3L4, CEP76, HELQ, CLPP, RBBP9, DHPS, SLC25A5-AS1, TMEM231, UQCC6, SNORA6, ECT2, ALG9, INO80B, SLC25A20, GEMIN6, ACCS, POLE4, HAND2, CNPPD1, FAHD1, ZNF747, EMC1, ZFAND4,
TRMT44, JMJD7, CDKN2B-AS1, IFITM3, ZNF468, NIT2, GINS3, MIR149, LINC02381, TATDN3, ANK2, IL3RA, MRPL9, PIP4K2C, ABHD8, LOC100133091, WDR13, CLCN2, NUBP1, TOR1AIP1, RNF123, CTF1, PCBP1-AS1, MAP2K7, ANKRD34A,
IL17RC, RIPK3, MPST, MCM8, ZNF689, DNAI7, PPIC, AGTR1, TST, NEURL4, TMED4, LARS2, ANKRD36, MIR1305, EDA2R, SUMO1P3, CCDC144BP, TMEM209, KRTAP1-5, ZNF829, DLX1, VPS9D1, ATPAF1, HOMEZ, FSAF1,
EIF3K, SNORD38A, ABHD6, ARHGAP4, PMS2P5, LIPT1, PROSER2, ASPHD1, TRIM6, RPUSD2, ZNF823, SNORD58B, MIR4707, TBC1D32, HDAC8, SNORA3A, PABIR1, DDX60, GFOD3P, ARHGEF10, NSL1, ZNF132, P2RX4, ZNF706, MIR4467,
ZNF45, PPIL3, IFT70B, SP110, YAE1, FERRY3, UQCRC2, ZSCAN32, COQ10A, PRICKLE4, CCDC163, LGMN, CCDC28A, ZNF662, H4C5, CDK11B, KRTCAP2, CCDC40, DGKQ, GPER1, ANGPTL5, BRME1, PTPN6, METTL2B, DUSP2,
LRRIQ3, MRPL11, LGALS3BP, NUP88, DGKE, CHCHD5, SNX32, GBP3, TUBB2A, ZNF483, CCDC51, GLUD1, ZNF222, MIR4721, TNFAIP2, MIR671, PXYLP1, MIR3936HG, SGSH, SCO2, IMPACT, MSX1, PPDPF, TOB1, FGFBP3,
LOC100506178, GRN, GABPB2, DCXR, ZNF480, DNAH14, LGALS8-AS1, PERP, PLPBP, HACL1, B9D1, ALDH6A1, GTF2F1, ALG12, TCAIM, ARHGAP32, SNHG9, MYBL2, CIAO3, IL12A, SNORD71, TNFRSF12A, TMEM62, ZNF32, TCEAL3,
NLE1, HEATR6, ACACA, DDX12P, MRPL38, EIF2B1, EBP, PPM1M, SNORD55, CHMP6, TRMT1L, LRRC8E, H2BC5, SMG9, SOCS1, PIK3R3, GAS1, COX5B, ZNF252P-AS1, BTN3A3, ULK4, GSPT2, CDKN2A, FAM234A, MST1,
WDR55, STC1, SNORD28, CIT, MIR3656, AGA, ACOX3, POLR3D, MLLT6, RNF126, AZIN2, KCNK6, CHAC1, ID2, DNAJB5, ZNF630, RELB, PPP1R3D, DRG2, RCOR3, C19orf47, TNFAIP6, RPL23AP64, LINC00339, SSBP2,
SMIM26, SGCD, ETFDH, ZNF568, LOC389247, USF2, SNORA69, CLDN11, RPL19, SNORD105B, YARS1, PLAG1, RFLNB, SAT2, GPN1, FBXO10, CHMP5, E2F8, LINC00467, EXO1, PJA1, BANF1, ZNF607, IFIT2, TK1,
WRAP53, DDX60L, MIR3188, RNF215, OGG1, TMEM107, ECSIT, DHTKD1, OCIAD2, MRPL47, KRTAP2-4, MIR4449, USP18, BTBD2, HIRIP3, FIBIN, DNAJC27-AS1, KCTD2, KIF14, IQCN, TMEM160, TPRKB, RAN, ALG6, RNF32-DT,
ZNF471, ADSS1, PRXL2C, ZNF77, MTRNR2L4, PCOTH, LOC642361, THAP7, VIT, RAD51D, PDK2, CLBA1, PYGL, MIR550A3, ERCC2, FIBP, ZBED5, WDR18, CFAP36, TRAPPC11, MALT1, FITM2, PMS1, MACROD1, ANGPTL7,
LRRC34, MRPL21, BORCS7-ASMT, SNX15, YJU2, ST8SIA4, TUBA1A, PGBD1, PROCA1, DUS2, KIAA1755, TEK, COQ7, MIR3180-3, IFT52, EPB41L5, MRPS15, LOC344967, SHPK, PRR7, TMEM119, MIR532, SYDE2, DENND2B, PKD2L2,
SLC49A4, INTS15, ATP6V1G2, MBLAC1, TRIM6-TRIM34, PLA2G5, RBM22, KIZ, ATF6B, PTRH1, STK11IP, FRMPD4, BPNT1, BCAS3, DCTN3, MIR301B, AKTIP, ROGDI, TUBGCP4, ERMAP, ZNF804A, ZNF611, ZNF407, ZNF284, PA2G4P4,
UBA7, ARL2BP, MIR1301, AGK, RPL9, NAXE, BTN3A1, EXD3, MT1L, ZKSCAN7, ZKSCAN4, TMEM14A, MAGEH1, LINC00685, MAN1B1, STARD5, CRELD1, H3-3B, SETDB1, MMUT, FAXDC2, FAM174C, TROAP, RHOD, RMDN1,
ARMCX6, CBX3, RABL2A, MED24, ID1, MIR4749, PEX6, LOC150776, LINC00161, METTL15, TUBB4B, CSRP2, COL1A1, RAB29, MIRLET7G, C1orf74, SNORD101, SNORD73A, DMAC2, C19orf53, CENPV, PNPO, OVCA2, TECPR1, CHST14,
LRRC49, HAUS5, ALDH3A2, TRMT6, CPA4, MIR3925, BCL7C, MCM5, MIR4517, RPL27, SNORA17B, FAM185A, DCLRE1B, SNRPD2, MAPK7, MIR3146, SNORD99, GABPA, ATP5ME, MIR155, PIGB, MIR218-1, RPP25, LRRC37B, LOC100507557,
LOC100630918, SIRT2, GIN1, CAPN1, UFC1, RBFA, INPP5B, LOC100506801, LOC100288637, IFI44, HYOU1, PPAN-P2RY11, MIR549A, AP4B1, UBR7, ZMAT5, H2AJ, TSACC, ATG9A, ARL6IP4, ABHD3, USP30, BBS5, ANKRD33B, IGHMBP2,
CBX8, AKT1S1, SNORA7B, THADA, SIRT5, PTOV1, GCAT, RAB3A, RBM45, MIR4782, SNORD74, PPIE, PABIR3, OSCP1, LINC01963, MRPL4, TARS3, PLAU, SPAG5-AS1, IDH3B, PPIH, FLVCR2, USF1, DNAJC8, TESK1,
ZNF234, RDH5, MIR4757, ZNF493, CUEDC2, SEPTIN7P2, DNPEP, HSD3B7, EFCAB7, TRPC1, EID2B, USP1, EME1, MIEF2, SBNO1, TAF9B, PEAK3, TOX4, ITGB8, QPRT, ZXDA, MIR1292, ITGA10, ZNF510, MRPS7,
OCEL1, SHLD2, FAM111B, ADAMTS10, CYP2R1, DNTTIP1, OXTR, APOBEC3C, ZNF354B, MRPS25, MRPS23, PARP9, DKK1, MSL3B, SNHG6, ZNF165, DXO, MTIF2, PLXNB3, ZSWIM1, SDHAP2, STEEP1, NIT1, TIRAP, UPF3B,
PHF8, ARL6, SWT1, IFT22, SNORD83A, C1orf54, SMUG1, VPS26B, PP14571, ZNF594, NKAPP1, NAP1L3, SNORA71A, MED16, ZNF211, PEX10, ERICH6, MMACHC, MIR24-2, CNTNAP1, PDHB, VMAC, PTGES2, HAGH, ZNF283,
RPL14, GDE1, BCL9, PREX1, ZNF879, SNORD83B, ZNF48, TBC1D16, MIR663B, ZNF433, GALNS, EMG1, LOC100507250, PARPBP, HIP1, BOC, TERF2IP, C1orf56, IFRD2, TMEM177, ZNF692, NDUFA1, ERAP2, PYCR1, PSMB8,
DIPK1A, ZNF503-AS2, ZNF419, ZNF503, VMA12, SFR1, SLC49A3, LRFN4, C1orf50, IRAG1, C20orf96, NOL3, RFC4, LOC100506474, SNORD100, EIF3G, PAQR4, RGPD5, ZNF85, H2BC26, ATP5F1A, CES2, AP3M2, TET1, TFPI2,
MIR502, CHD3, ABCC3, SNORD139, GOLGA8A, CDR1, ZNF552, PBX1, TMEM9, TBCB, RCC1L, IDH1, TRMT10B, CNNM2, SNORA28, NID1, DPH7, HOOK2, SLC8B1, MYCBPAP, CD109, SLC2A8, MTMR11, ADISSP, GAA,
NFYA, TMEM147, SLC25A39, SKA1, ARL4D, TYMSOS, SNORA80B, ACAD10, BOLA3-DT, C3orf18, SRGAP2, PMEL, DNAL4, CCDC159, ZNF329, COA4, SCARNA2, HACL2, NIF3L1, PHC1, SLC25A6, SIRT6, ZNF836, BRSK1, MCM10,
ENTREP3, UTP23, MIR708, SNHG8, TOB2P1, BRCA1, IRAK4, TRIM21, SPIN2B, GPN2, UBE2D4, MAN2A2, PRKAR2A, IFIH1, MMP19, RBSN, LCMT2, SNORD21, EMC6, ANKRD30BL, TXNRD1, PHOSPHO2, DLX2, SF3A3, DNAAF5,
SNORA2A, ZNF578, CLIP3, CNTD1, ID3, SNORD4A, MPP4, HMG20B, TGIF2-RAB5IF, RPL22L1, RPS28, BRAP, CCT6B, CTSA, BBOF1, HSCB, MT2A, FANK1, ZNF205, PRXL2B, SRM, APBA3, TOP1MT, FIZ1, FAM111A,
ANKRD49, CDPF1, GARIN5A, ACAD8, ST20-MTHFS, EPGN, RFC5, NAA38, MIR190A, ARHGAP33, TWNK, NME2, MRPS26, ATP5MK, ZDBF2, RHOT2, TCF21, PICK1, DDRGK1, PITPNM1, SPR, POLR2J4, LOC284009, ZFAND2B, UTP20,
DNASE2, TUBE1, GPATCH1, COMMD4, PTGR1, LY6E-DT, SHOX, MFSD8, TMEM256-PLSCR3, SNORA3B, ING5, BBS1, APBB1, ADCK1, PRICKLE3, ECHDC2, SEMA3A, MIR1278, MT1E, TADA2A, ARL2-SNX15, ORC2, EPHX1, DHRS12, MIR4714,
ASB13, CCDC121, ATG2A, TYSND1, CETN2, ZNF519, BCKDK, SYT11, SAMHD1, NDUFA5, GADD45B, DHX37, SNORD45B, PDCL3, ANKRD1, GSTA4, APBB3, NCAPD3, CHEK2, RAD51, MRPL43, APEH, NADSYN1, NKX3-1, ARSI,
HES1, SNORD138, FZD2, ATRIP, SUPT16H, CYCS, SCPEP1, RGPD8, LIPT2, TINAGL1, VPS33A, HELZ2, ASCC1, DDX28, SPA17, LYRM7, PSEN2, CCL2, VPS11, MAN2B1, PRAF2, TMEM106A, JTB, HUS1B, NLGN2,
ZNF501, ALG10B, MGARP, H2BC7, ENTPD5, ZNF585A, POLR1H, NR1H3, CCDC142, ACER3, MIR212, PCDH9, PPP1R13L, CLUHP3, TAPBPL, ZNF224, HSD17B10, PIGT, SNHG1, VPS25, MRPL57, KIF18A, ZNF440, PIGY, EIF1AD,
ARPIN-AP3S2, USP21, PLXNA4, RBM42, THNSL1, CFAP210, AKR1A1, RPS16, CLSPN, LOC100130987, MIR4683, TMEFF1, CETN3, AMZ2, JMJD7-PLA2G4B, MIPOL1, RPAP2, WNK4, ELAC1, MEX3D, PIGF, RNF144B, MATCAP1, NOXA1, TXNDC12,
SNHG5, CEP70, UTP15, MAP4K1, ROCK1P1, RSPRY1, LAS1L, EFS, TRIM5, FTH1, LOC100130950, C12orf43, TMEM35A, LINC00526, BCKDHB, SNORD58C, MIR491, NUDT16L1, SDHC, RPS21, CSAD, CARD10, MGC72080, PRUNE1, H3C10,
MRPS11, MIR4530, CSTF2T, RPUSD3, MIR550A2, N4BP2, STARD9, MLLT11, CDK2AP2, GCDH, MIR23AHG, ADAT2, CLN8, NDUFAF1, RMND5A, GPR137, SLC27A4, RBM5-AS1, SAC3D1, CDK11A, MLH1, HTATIP2, TRNAU1AP, DNAJC27, DPH6,
SMG8, NFKBIL1, COMMD1, PELI3, GLMN, ST20-AS1, STX8, RAD51AP1, CCDC138, DHRS1, ABCA8, TMEM67, MIR550B2, NOC2L, KCTD13, ZNF418, SNORD32A, CCZ1B, NEK2, LOC400927, ZNF784, MACROH2A2, FBXL12, SNAPC5, MIR19B1,
VILL, IFT56, CAMK1, SLC10A7, SNORA16A, ZNF567, MIR22HG, RRAGA, EGR1, TEAD2, IRF2BP1, MRPL54, NAGA, LOC100507600, TRIP10, KATNB1, EDF1, TCTN1, TYK2, POLR3GL, PRPF31, ZNF862, CHD8, ZFP1, ANKRD39,
DYNLT2B, HOXC11, CLDN6, POM121C, OMA1, HARS2, PPARA, SNORD42A, SCARNA9L, TP53TG1, SAAL1, MPHOSPH10, SH3BGR, KGD4, STX1B, CDK2, AP5S1, MRPL48, FIS1, KLF10, MIR125B2, MTERF2, MIR3189, MAGEE1, TMEM88,
NLRP14, DUSP23, LOC730101, PTGR2, EEFSEC, ZNF223, AHI1, SNORA24, RCE1, NDUFB4, PSMA7, ADAMTS13, MRNIP, ZNF502, CHCHD2, PIGM, GTF2H3, ATP5MC1, GANAB, NOP9, GRWD1, MC1R, DHRS4-AS1, HAUS4, RABL2B,
ZNF569, RNU6ATAC, IDUA, CCR10, IRF9, GUF1, FBXO21, ZNF101, ORAI3, PRKRIP1, KDM6B, FIRRM, QPCTL, ARHGAP19, TMEM138, MIR589, MIEN1, RPL23AP7, PROSER3, BORCS6, SLC25A5, GPS1, TMEM106C, INPP5F, ZNF738,
ARRDC2, DDX54, DOK4, LDAF1, ALDH16A1, PIK3IP1, SNORD10, LRWD1, CRYAB, ZNF10, ZNF653, DZANK1, ORMDL1, CTC1, P4HA3, FCSK, HMCN1, DORIP1, KIF27, ABCC5, ERGIC3, TMEM169, MKKS, MIR3193, ATXN7L1,
PEX1, SRPX2, RBM34, EXO5, WBP1, SHROOM1, CCN5, GSTP1, TMUB2, HLA-L, SLC7A8, ZNF596, NDRG3, GOLPH3L, PGPEP1, PLEKHM1P1, MIR1288, SNORD93, MZF1, VRK2, RPL12, SNORD114-1, APH1A, ALG3, BAP1,
LOC100505622, PIR, CDCA8, LPIN3, SUPT4H1, FDX2, GFM2, DPY19L3, DNAJC10, KCNG1, ZNF830, CLN3, TECR, FRS3, PURB, NRSN2, TNFRSF14, VCPKMT, PHOSPHO2-KLHL23, TEX22, R3HDM4, RPL27A, SLC38A9, MIR4516, KCNJ13,
RANGRF, SNORD121B, JUND, TICAM2, BAG1, SH3BGRL3, GAREM1, MICAL3, RPS13, SMIM10, PABPC5, H3C4, TCIRG1, BIRC5, ACAA2, RBM15B, SACS, SRGAP2B, TCHP, RAD9A, ABITRAM, LOC100288181, ZBTB4, THEMIS2, TRNP1,
WWC1, MOCS1, TIPE1, HSD11B1L, HNMT, RPS6KA4, POSTN, B4GALT7, ZSWIM3, RBMX2, IMP4, ABHD11, GPD1L, TMEM97, DRC8, HSPBAP1, GPHRA, NHLRC1, MIR1248, GRK3, TOE1, MAP6D1, CMBL, ENTPD3-AS1, HNRNPH2,
MIR424, KDM3B, PKMYT1, SNORD15B, POMZP3, BCDIN3D, SLC25A32, THBS3, NYNRIN, ESS2, EOGT, LOC100506469, MIR553, BTG2, CYBC1, FEZ1, CARMIL1, ZNF606, RWDD4, RAD54L, LOC441242, DAP3, ZNF846, GALT, SLC35B1,
EPHB4, CEP97, SMC2, BLOC1S1-RDH5, ZNF496, NFU1, PAAF1, CCDC174, SH3BP1, FAAP20, CSTPP1, ATG10, LOXL4, ASNS, UBE2C, MRPS17, PFN4, GLYCTK, ZNF287, N4BP2L2-IT2, ESR2, BOLA3, IRX3, NUPR1, MIR3136,
ZDHHC4, COMMD3, TOR2A, NR1H2, RPS20, CD302, MCRS1, DUS3L, ZFP36L1, KRT8, SLC26A6, ACBD5, ARL10, SNORD52, WASHC2A, PCBP4, FDXACB1, YEATS4, BLMH, SNORA55, ULK3, CFAP299, MRPS12, METTL17, PAN2,
NLRP10, PRKCSH, DDX51, GPRASP3, GLRB, DPP7, GGT7, TMEM44, ZNF570, AIP, MIRLET7C, P3H1, RAP2C, TAF8, FLAD1, ZC3HAV1L, PLPPR2, WASH2P, HDHD3, PPP2R5B, TPRG1L, ATP5PB, SDHAP1, ZNF799, ABT1,
PPOX, C1orf53, PCYOX1, RRN3, CIB1, NDUFAF8, MCM2, ALPK1, PIGH, PHF19, HSPBP1, TMEM98, SLC13A3, TMEM171, PPARG, MYPOP, DDIT4, PDK1, SERGEF, MAP3K10, MIR330, FBRS, RBM48, ENGASE, NDUFB5,
RBM43, ATP5IF1, SLC3A2, THYN1, KLHL27, NSA2, AFMID, LIMK2, INO80E, CFAP251, MRAP2, ING4, TP53BP1, P3H3, VCF2, DNPH1, MIR92A1, IRX2, PBLD, LOC113230, DNAH3, C2orf42, TUBA1B, SPTAN1, POLDIP2,
ASL, ZNF225, EPM2A, PSRC1, GGA3, WDR35, ZNF786, ZNG1E, GTF3C6, MIR4486, VTI1B, POLD4, TPR, PPP2R3B, RPS6, SNORD49A, NR2C2AP, GOLGA1, PFDN2, DNAJC9-AS1, LINC00115, ELOA, MORN4, ARPIN, TTF2,
ADAT1, SMIM11, ACOT11, TMEM134, UBB, ZWILCH, GTF2H2C_2, LHPP, ATPAF2, CDKL1, GHRLOS, NME4, NECAB3, TIMP1, SMG5, KLF5, RHOB, ISOC1, SLC26A1, FAH, DYNLT2, ZNF566, TMEM41A, ZNF514, SPRY4,
PDCD2L, MIR4759, GJD3, RPP40, BTBD19, SPOUT1, ABHD15, EEF1AKMT1, RUVBL2, PLD2, GYS1, PER1, ADAMTS7, ZNF768, PLPP6, MCOLN1, SLFN5, ARMC2, LOC100379224, SNORD58A, DYNLT3, CENPK, FUCA1, IFTAP, TMEM205,
EYA2, METTL26, SCAPER, NOMO1, SASS6, PLCD1, CAMTA2, SMPD2, MPV17, EIF1AX, ZNF487, CNTROB, ADPRM, TRIM61, NPHP1, TOP6BL, ATG16L2, PRP4K, PAQR8, MIR4636, CC2D1A, TRPM4, DHODH, NSUN5, SRSF9,
ENDOG, TBC1D17, ZMYND12, H1-10-AS1, ETFRF1, RPL30, FAM234B, BRD3OS, UPF3A, PAXX, ZNF550, PLXDC2, ECE2, LARGE1, CCDC146, KLHDC1, MTRF1, CEP131, KAT8, TBCC, TMEM240, MIR1-2, ZNF432, ZNF20, DNAJC28,
RPP25L, PEX11B, ALKBH2, FAM43A, NOMO2, KMT2D, STX5, TPT1, MTHFSD, NOL6, BABAM1, LOC728392, NUBPL, USP39, MRI1, AAAS, RPAIN, TREX1, PLD3, SCLY, MIR4263, ZNF382, HNRNPA2B1, RARG, E2F1,
NRROS, TUT1, CRIP2, ZNF524, ZNF442, MIR20A, ZNF880, APOO, ATG4C, CIBAR1, AHI1-DT, MLLT10P1, TMEM256, LBX2, FLJ30679, KIN, HEBP2, SBDS, SNHG7, RING1, NUP188, GAS5, HDDC3, TOR4A, COPG2,
PRKD2, CLEC11A, MIR4648, TMEM223, NBPF15, PTGDR, ZBTB37, EIF2D, ABHD18, COX17, ZNF528, ZNF470, APOBEC3F, PHLDA2, BTN3A2, P3H4, HOMER3, NEU3, TK2, STAG3L4, MRPS18C, CFAP410, NARS2, LEKR1, ALG10,
CLMB, CCT6A2P, TCP11L1, DFFB, ATXN7L2, SLC22A5, PLEKHA4, LOC100128398, EPB41, EIF1, ETHE1, TRAPPC5, POLE3, MYL6B, BLOC1S5, F2RL1, EYA4, IFI35, FAM133A, ACP2, POLR1G, EIF4A3, SNORD46, PRSS3, BTG1,
ENPP2, C1S, E2F5, HSPB2-C11orf52, FAM76A, ZSCAN23, FPGT, MIR500A, GXYLT2, DNAI3, ANKRD29, DUSP18, BAHCC1, ZNF529, SNORD30, ARMCX4, HSPB2, PIGZ, ZFAND2A, ZNF790, MIR3192, ALDH7A1, ZNF324, CDKN3, SNORA10,
MIR4633, LOC100652768, CHKB, OSGEP, TBCCD1, ZNG1C, SLC25A16, LANCL2, ZNF530, UBXN2B, HDGFL2, ZNF154, NDUFA3, MAPK13, LRP3, PXMP2, DPH3, ZDHHC24, LOC100506844, BCS1L, TPCN1, LAMA1, MUM1, SNORA26, CIRBP,
PFAS, PTCD3, PDIK1L, CCDC25, STARD10, KLHL24, EPHA4, FBXL19-AS1, MLF1, ZNF70, SNORD102, NEU1, SNORD8, MIR639, MIR92B, LYRM2, ZNF764, SNORA67, TICAM1
